congenital disorder of glycosylation
Homo sapiens, Harmonizome dataset DISEASES Text-mining Gene-Disease Association Evidence Scores

A carbohydrate metabolic disorder that involves deficient or defective glycosylation of a variety of tissue proteins and/or lipids. (Human Disease Ontology, DOID_5212)

Set type: disease
Association: gene-disease associations from automated text-mining of biomedical literature
Measurement: association by text-mining

Genes (80):
- PMM2 (phosphomannomutase 2)
- ALG6 (ALG6 alpha-1,3-glucosyltransferase)
- MPI (mannose phosphate isomerase)
- TF (transferrin)
- PMM1 (phosphomannomutase 1)
- SLC35C1 (solute carrier family 35 member C1)
- MPDU1 (mannose-P-dolichol utilization defect 1)
- MGAT2 (alpha-1,6-mannosyl-glycoprotein 2-beta-N-acetylglucosaminyltransferase)
- COG7 (component of oligomeric golgi complex 7)
- ALG3 (ALG3 alpha-1,3- mannosyltransferase)
- DPAGT1 (dolichyl-phosphate N-acetylglucosaminephosphotransferase 1)
- TMEM165 (transmembrane protein 165)
- ALG12 (ALG12 alpha-1,6-mannosyltransferase)
- SLC35A1 (solute carrier family 35 member A1)
- DPM1 (dolichyl-phosphate mannosyltransferase subunit 1, catalytic)
- ALG1 (ALG1 chitobiosyldiphosphodolichol beta-mannosyltransferase)
- MAN1B1 (mannosidase alpha class 1B member 1)
- COG5 (component of oligomeric golgi complex 5)
- ALG5 (ALG5 dolichyl-phosphate beta-glucosyltransferase)
- COG1 (component of oligomeric golgi complex 1)
- SRD5A3 (steroid 5 alpha-reductase 3)
- MOGS (mannosyl-oligosaccharide glucosidase)
- COG8 (component of oligomeric golgi complex 8)
- B4GALT6 (beta-1,4-galactosyltransferase 6)
- ALG11 (ALG11 alpha-1,2-mannosyltransferase)
- ALG8 (ALG8 alpha-1,3-glucosyltransferase)
- B3GLCT (beta 3-glucosyltransferase)
- NUS1 (NUS1 dehydrodolichyl diphosphate synthase subunit)
- PGAP2 (post-GPI attachment to proteins 2)
- SSR4 (signal sequence receptor subunit 4)
- DOLK (dolichol kinase)
- PGM3 (phosphoglucomutase 3)
- COG4 (component of oligomeric golgi complex 4)
- SERPINA7 (serpin family A member 7)
- SERPINC1 (serpin family C member 1)
- PGAP3 (post-GPI attachment to proteins phospholipase 3)
- LCMT2 (leucine carboxyl methyltransferase 2)
- POFUT1 (protein O-fucosyltransferase 1)
- ADGRL1 (adhesion G protein-coupled receptor L1)
- KDELR1 (KDEL endoplasmic reticulum protein retention receptor 1)
- GMDS (GDP-mannose 4,6-dehydratase)
- DPM3 (dolichyl-phosphate mannosyltransferase subunit 3, regulatory)
- MGAT4C (MGAT4 family member C)
- PGM1 (phosphoglucomutase 1)
- CANX (calnexin)
- HP (haptoglobin)
- HPR (haptoglobin-related protein)
- B4GALT1 (beta-1,4-galactosyltransferase 1)
- ENGASE (endo-beta-N-acetylglucosaminidase)
- FUT8 (fucosyltransferase 8)
- VRK1 (VRK serine/threonine kinase 1)
- GCNT4 (glucosaminyl (N-acetyl) transferase 4)
- ATP6V0A2 (ATPase H+ transporting V0 subunit a2)
- LEMD3 (LEM domain containing 3)
- MANBA (mannosidase beta)
- GCNT1 (glucosaminyl (N-acetyl) transferase 1)
- INSC (INSC spindle orientation adaptor protein)
- PTGDS (prostaglandin D2 synthase)
- ADAMTSL1 (ADAMTS like 1)
- APOC3 (apolipoprotein C3)
- DCN (decorin)
- GCNT2 (glucosaminyl (N-acetyl) transferase 2 (I blood group))
- NOTCH1 (notch receptor 1)
- ALG9 (ALG9 alpha-1,2-mannosyltransferase)
- ASPN (asporin)
- SEC23B (SEC23 homolog B, COPII component)
- SERPINA1 (serpin family A member 1)
- DPM2 (dolichyl-phosphate mannosyltransferase subunit 2, regulatory)
- TMEM11 (transmembrane protein 11)
- HK1 (hexokinase 1)
- VLDLR (very low density lipoprotein receptor)
- PROS1 (protein S)
- CFP (complement factor properdin)
- AGL (amylo-alpha-1,6-glucosidase and 4-alpha-glucanotransferase)
- SERPIND1 (serpin family D member 1)
- MGAT5 (alpha-1,6-mannosylglycoprotein 6-beta-N-acetylglucosaminyltransferase)
- CTSA (cathepsin A)
- SLC35A2 (solute carrier family 35 member A2)
- BGN (biglycan)
- CP (ceruloplasmin)
